GO term: cellular hypotonic response
Species: Mus musculus
Database: Gene Ontology annotations
Description: Any process that results in a change in state or activity of a cell (in terms of movement, secretion, enzyme production, gene expression, etc.) as a result of detection of, or exposure to, a hypotonic environment, i.e. an environment with a lower concentration of solutes than the organism or cell.
Identifier: GO:0071476
Synonyms: cellular hypo-osmotic response
Parent terms: is a hypotonic response; is a cellular response to osmotic stress
Child terms with annotated genes: cellular hypotonic salinity response (4)
Aspect: biological process
Evidence codes: IDA direct assay; IEA electronic annotation; ISO sequence orthology; ISS sequence or structural similarity

Genes annotated directly (6):
- Aqp5 (aquaporin 5): involved in, ISS; IEA; ISO
- Clcn2 (chloride channel, voltage-sensitive 2): involved in, ISO; IEA
- Pck1 (phosphoenolpyruvate carboxykinase 1, cytosolic): involved in, IEA
- Slc4a11 (solute carrier family 4, sodium bicarbonate transporter-like, member 11): involved in, ISS; IEA; ISO
- Trpv4 (transient receptor potential cation channel, subfamily V, member 4): involved in, IDA PMID:12538589; IEA; ISO
- Tspo (translocator protein): involved in, IEA

Genes annotated directly: involved in, ISO (4):
- Cab39 (calcium binding protein 39)
- Mylk (myosin, light polypeptide kinase)
- Slc12a6 (solute carrier family 12, member 6)
- Stk39 (serine/threonine kinase 39)

Further genes annotated to more specific terms (1):
Fbp1
